Organism: Homo sapiens
Source: Enrichr library Orphanet Augmented 2021
Set type: genes associated with a disease
Resource: http://www.orphadata.org/

Genes (101):
- IFRD2 (interferon related developmental regulator 2)
- ATP5F1B (ATP synthase F1 subunit beta)
- RUVBL2 (RuvB like AAA ATPase 2)
- JPT2 (Jupiter microtubule associated homolog 2)
- FARSA (phenylalanyl-tRNA synthetase subunit alpha)
- RPLP0 (ribosomal protein lateral stalk subunit P0)
- SSRP1 (structure specific recognition protein 1)
- PYCR1 (pyrroline-5-carboxylate reductase 1)
- TUBB (tubulin beta class I)
- PA2G4 (proliferation-associated 2G4)
- PRMT1 (protein arginine methyltransferase 1)
- SHMT2 (serine hydroxymethyltransferase 2)
- GLO1 (glyoxalase I)
- RCC1 (regulator of chromosome condensation 1)
- TUFM (Tu translation elongation factor, mitochondrial)
- CCT4 (chaperonin containing TCP1 subunit 4)
- CDC20 (cell division cycle 20)
- CBX2 (chromobox 2)
- LRRC42 (leucine rich repeat containing 42)
- ERAL1 (Era like 12S mitochondrial rRNA chaperone 1)
- CCDC51 (coiled-coil domain containing 51)
- EIF3B (eukaryotic translation initiation factor 3 subunit B)
- PPIL1 (peptidylprolyl isomerase like 1)
- CCDC86 (coiled-coil domain containing 86)
- EIF5A (eukaryotic translation initiation factor 5A)
- RAN (RAN, member RAS oncogene family)
- PDIA6 (protein disulfide isomerase family A member 6)
- DYNC2I2 (dynein 2 intermediate chain 2)
- NOC2L (NOC2 like nucleolar associated transcriptional repressor)
- ENO1 (enolase 1)
- POLDIP2 (DNA polymerase delta interacting protein 2)
- ALDH18A1 (aldehyde dehydrogenase 18 family member A1)
- SAE1 (SUMO1 activating enzyme subunit 1)
- NME2 (NME/NM23 nucleoside diphosphate kinase 2)
- HSPD1 (heat shock protein family D (Hsp60) member 1)
- KPNA2 (karyopherin subunit alpha 2)
- NHP2 (NHP2 ribonucleoprotein)
- NPM3 (nucleophosmin/nucleoplasmin 3)
- HNRNPAB (heterogeneous nuclear ribonucleoprotein A/B)
- PPM1G (protein phosphatase, Mg2+/Mn2+ dependent 1G)
- FKBP4 (FKBP prolyl isomerase 4)
- MRPL12 (mitochondrial ribosomal protein L12)
- PRDX1 (peroxiredoxin 1)
- UNG (uracil DNA glycosylase)
- SLC25A5 (solute carrier family 25 member 5)
- POLD2 (DNA polymerase delta 2, accessory subunit)
- CCT3 (chaperonin containing TCP1 subunit 3)
- TEDC2 (tubulin epsilon and delta complex 2)
- ILF2 (interleukin enhancer binding factor 2)
- POC1A (POC1 centriolar protein A)
- PSMC3 (proteasome 26S subunit, ATPase 3)
- ZWINT (ZW10 interacting kinetochore protein)
- LRRC59 (leucine rich repeat containing 59)
- MDH2 (malate dehydrogenase 2)
- NONO (non-POU domain containing octamer binding)
- CCT5 (chaperonin containing TCP1 subunit 5)
- NME1 (NME/NM23 nucleoside diphosphate kinase 1)
- CCNB1 (cyclin B1)
- AHCY (adenosylhomocysteinase)
- SLC25A10 (solute carrier family 25 member 10)
- PES1 (pescadillo ribosomal biogenesis factor 1)
- PSMD3 (proteasome 26S subunit, non-ATPase 3)
- CDCA5 (cell division cycle associated 5)
- CCT6A (chaperonin containing TCP1 subunit 6A)
- CDK4 (cyclin dependent kinase 4)
- STIP1 (stress induced phosphoprotein 1)
- PSMB5 (proteasome 20S subunit beta 5)
- LMNB2 (lamin B2)
- PHB1 (prohibitin 1)
- STOML2 (stomatin like 2)
- MRPL45 (mitochondrial ribosomal protein L45)
- DCTPP1 (dCTP pyrophosphatase 1)
- IMPDH2 (inosine monophosphate dehydrogenase 2)
- TUBG1 (tubulin gamma 1)
- PCNA (proliferating cell nuclear antigen)
- PAICS (phosphoribosylaminoimidazole carboxylase and phosphoribosylaminoimidazolesuccinocarboxamide synthase)
- PPP1R14B (protein phosphatase 1 regulatory inhibitor subunit 14B)
- EIF3I (eukaryotic translation initiation factor 3 subunit I)
- CCT7 (chaperonin containing TCP1 subunit 7)
- MRPL37 (mitochondrial ribosomal protein L37)
- RPL8 (ribosomal protein L8)
- BYSL (bystin like)
- XRCC6 (X-ray repair cross complementing 6)
- RRP9 (ribosomal RNA processing 9, U3 small nucleolar RNA binding protein)
- RANBP1 (RAN binding protein 1)
- PRMT5 (protein arginine methyltransferase 5)
- IPO4 (importin 4)
- MRPL11 (mitochondrial ribosomal protein L11)
- TRAP1 (TNF receptor associated protein 1)
- VARS1 (valyl-tRNA synthetase 1)
- C1QBP (complement C1q binding protein)
- C19orf48P (chromosome 19 open reading frame 48, pseudogene)
- MRPS2 (mitochondrial ribosomal protein S2)
- UCK2 (uridine-cytidine kinase 2)
- TK1 (thymidine kinase 1)
- GOT2 (glutamic-oxaloacetic transaminase 2)
- PRDX4 (peroxiredoxin 4)
- CDC25A (cell division cycle 25A)
- SNRPB (small nuclear ribonucleoprotein polypeptides B and B1)
- SND1 (staphylococcal nuclease and tudor domain containing 1)
- DNAAF5 (dynein axonemal assembly factor 5)

Gene set: S-adenosylhomocysteine hydrolase deficiency ORPHA:88618
